Organism: Homo sapiens
Source: Enrichr library Enrichr Submissions TF-Gene Coocurrence
Set type: genes that most often occur with a transcription factor in gene lists submitted by users
Resource: http://amp.pharm.mssm.edu/Enrichr

Genes (299):
ADM, ALDH1A3, ANXA3, AP1M2, APOE, ARHGEF16, ASS1, ATF3, ATP2C2, ATP8B1, AURKB, BAIAP2L1, BAMBI, BCAR3, BCL11A, BCL11B, BHLHE40, BIK, BMP2, BMP7, BSPRY, CA2, CA4, CACNA1A, CADM1,
CADPS2, CAMK2N1, CASZ1, CBLC, CCN1, CCN2, CCND1, CDC50B, CDCP1, CDH1, CDH3, CDKN1A, CEBPB, CELSR1, CGN, CHD6, CHEK2, CKB, CLDN3, CLDN4, CLDN7, CNTNAP2, COBL, COL1A1, CORO2A,
CRB3, CSTB, CXCL10, CXCR4, CYP1B1, CYP26A1, CYP2S1, DDIT4, DDR2, DLC1, DLL1, DSC2, DSP, DUSP1, DUSP6, EBF3, EEF1A2, EFEMP1, EFHD1, EFNA1, EFNB2, EGLN3, EGR1, EGR3, EHF,
ELF3, EOMES, EPCAM, EPHA1, EPHA4, EPN3, ERBB3, ESPN, ESRP1, ESRP2, ETV5, F11R, F2RL1, FA2H, FERMT1, FGFR2, FGFR3, FHL2, FLRT3, FOS, FOXA1, FOXA2, FOXA3, FOXC1, FOXQ1,
FRAS1, FXYD3, FZD2, FZD9, GALNT3, GATA3, GATA6, GDF15, GJA1, GPC4, GPRC5A, GPRC5C, GRB7, GRHL2, HES1, HEY1, HOOK1, HOOK2, ID1, ID2, ID3, IFITM1, IGFBP2, IGFBP3, IGFBP5,
IGSF3, IGSF9, INSM1, IRF6, IRX2, IRX3, ISL1, ITGB4, ITM2C, JAG1, JUP, KCNK1, KCNK12, KCNK5, KDF1, KIT, KLF4, KLF5, KLF6, KRT18, KRT19, KRT7, KRT8, KRTCAP3, LAD1,
LAMA3, LAMB3, LAMC2, LEF1, LGALS12, LGALSL, LHX2, LIPG, LLGL2, LPAR1, LRATD1, LRATD2, LRIG1, LSR, LYPD6B, MAL2, MAP7, MAPK13, MARVELD2, MARVELD3, MECOM, MEIS1, MEIS2, MLF2, MLPH,
MLXIPL, MOXD1, MPZL2, MRTFA, MT2A, MYB, MYH14, MYO5B, MYO5C, NAV2, NCOA3, NELL2, NFIB, NKX22, NMU, NNAT, NR2F2, NR4A2, NUAK1, OCLN, OLFM1, ONECUT2, OSER1, OTX2, OVOL1,
PAK6, PAPSS2, PCDH1, PCDHB16, PDGFRA, PERP, PKN1, PKP2, PKP3, PLPP2, PLS1, PMEPA1, POLR2D, PPARG, PPL, PPM1H, PPP1R1B, PREX1, PRG2, PRKCSH, PRNP, PROM1, PRR15L, PRSS16, PRSS8,
PTP4A3, PXDN, RAB17, RAB25, RASD1, RBM47, RET, RHOU, RHPN2, RIPK4, RIPPLY3, ROR2, S100A14, S100G, SACK1H, SALL4, SATB1, SATB2, SCNN1A, SDC4, SEL1L3, SEMA3F, SEMA6A, SERPINB8, SERPINE2,
SFN, SGK1, SGK3, SH3RF2, SIX1, SLC27A2, SLC30A3, SLC7A8, SMIM29, SOAT2, SOCS2, SOWAHB, SOX2, SOX9, SPINT1, SPINT2, ST14, STARD10, STC2, TACSTD2, TC2N, TESC, TFAP2A, TFAP2C, TFCP2L1,
TGFA, THBS1, TINAGL1, TJP3, TMC4, TMEM125, TMEM54, TMPRSS2, TMPRSS4, TNNT1, TOX3, TPD52, TPM1, TRIB3, TSPAN1, TSPAN8, TWIST1, TXNIP, USP43, VSIG2, WFDC2, WNT7B, WWC1, XK

Gene set: OVOL2
